# dihydroergotamine CTD 00005829

Organism: Homo sapiens
Source: Enrichr library DSigDB
Set type: genes related to a drug: targets, kinase assay hits, perturbation signatures and literature links
Resource: http://tanlab.ucdenver.edu/DSigDB/DSigDBv1.0/

Genes (12):
- HTR7 (5-hydroxytryptamine receptor 7)
- HTR1D (5-hydroxytryptamine receptor 1D)
- HTR1B (5-hydroxytryptamine receptor 1B)
- CYP3A4 (cytochrome P450 family 3 subfamily A member 4)
- CYP2D6 (cytochrome P450 family 2 subfamily D member 6 (gene/pseudogene))
- DRD1 (dopamine receptor D1)
- MAPT (microtubule associated protein tau)
- HTR1E (5-hydroxytryptamine receptor 1E)
- AR (androgen receptor)
- CYP2C9 (cytochrome P450 family 2 subfamily C member 9)
- CYP1A1 (cytochrome P450 family 1 subfamily A member 1)
- HTR1F (5-hydroxytryptamine receptor 1F)
